VWA
Homo sapiens, Enrichr library Pfam Domains 2019

Set type: genes whose proteins contain a domain or belong to a family
Resource: https://pfam.xfam.org/

Genes (47):
- ANTXR1 (ANTXR cell adhesion molecule 1)
- ANTXR2 (ANTXR cell adhesion molecule 2)
- ANTXRL (ANTXR like)
- C2 (complement C2)
- CACHD1 (cache domain containing 1)
- CACNA2D1 (calcium voltage-gated channel auxiliary subunit alpha2delta 1)
- CACNA2D2 (calcium voltage-gated channel auxiliary subunit alpha2delta 2)
- CFB (complement factor B)
- CLCA4 (chloride channel accessory 4)
- COCH (cochlin)
- COL12A1 (collagen type XII alpha 1 chain)
- COL14A1 (collagen type XIV alpha 1 chain)
- COL20A1 (collagen type XX alpha 1 chain)
- COL21A1 (collagen type XXI alpha 1 chain)
- COL22A1 (collagen type XXII alpha 1 chain)
- COL28A1 (collagen type XXVIII alpha 1 chain)
- COL6A1 (collagen type VI alpha 1 chain)
- COL6A2 (collagen type VI alpha 2 chain)
- COL6A3 (collagen type VI alpha 3 chain)
- COL6A5 (collagen type VI alpha 5 chain)
- COL6A6 (collagen type VI alpha 6 chain)
- COL7A1 (collagen type VII alpha 1 chain)
- ITGA1 (integrin subunit alpha 1)
- ITGA10 (integrin subunit alpha 10)
- ITGA11 (integrin subunit alpha 11)
- ITGA2 (integrin subunit alpha 2)
- ITGAD (integrin subunit alpha D)
- ITGAE (integrin subunit alpha E)
- ITGAL (integrin subunit alpha L)
- ITGAM (integrin subunit alpha M)
- ITGAX (integrin subunit alpha X)
- ITIH1 (inter-alpha-trypsin inhibitor heavy chain 1)
- ITIH2 (inter-alpha-trypsin inhibitor heavy chain 2)
- ITIH3 (inter-alpha-trypsin inhibitor heavy chain 3)
- ITIH4 (inter-alpha-trypsin inhibitor heavy chain 4)
- ITIH5 (inter-alpha-trypsin inhibitor heavy chain 5)
- ITIH6 (inter-alpha-trypsin inhibitor heavy chain family member 6)
- MATN1 (matrilin 1)
- MATN2 (matrilin 2)
- MATN3 (matrilin 3)
- MATN4 (matrilin 4)
- PARP4 (poly(ADP-ribose) polymerase family member 4)
- SVEP1 (sushi, von Willebrand factor type A, EGF and pentraxin domain containing 1)
- VIT (vitrin)
- VWA1 (von Willebrand factor A domain containing 1)
- VWA2 (von Willebrand factor A domain containing 2)
- VWF (von Willebrand factor)
